# mitochondrial arginyl-tRNA aminoacylation

Organism: Saccharomyces cerevisiae S288C
Source: Gene Ontology annotations
Aspect: biological process
Evidence codes: IC inferred by curator

The process of coupling arginine to arginyl-tRNA in a mitochondrion, catalyzed by arginyl-tRNA synthetase. In tRNA aminoacylation, the amino acid is first activated by linkage to AMP and then transferred to either the 2'- or the 3'-hydroxyl group of the 3'-adenosine residue of the tRNA.

Genes annotated directly (1):
- MSR1 (arginine--tRNA ligase MSR1): involved in, IC PMID:7607232

Identifier: GO:0070144
Parent terms: is a arginyl-tRNA aminoacylation; is a tRNA aminoacylation for mitochondrial protein translation
